MMRN2
Homo sapiens, Harmonizome dataset Pathway Commons Protein-Protein Interactions

multimerin 2. This gene encodes a protein belonging to the member of elastin microfibril interface-located (EMILIN) protein family. This family member is an extracellular matrix glycoprotein that can interfere with tumor angiogenesis and growth. It serves as a transforming growth factor beta antagonist and can interfere with the VEGF-A/VEGFR2 pathway. A related pseudogene has been identified on chromosome 6. [provided by RefSeq, Aug 2012] (NCBI Entrez Gene Database, 79812)

Link: http://www.ncbi.nlm.nih.gov/gene/79812
Set type: interacting protein
Association: protein-protein associations from low-throughput or high-throughput protein-protein interaction data
Measurement: association by data aggregation

Genes (2):
- NRF1 (nuclear respiratory factor 1)
- VDR (vitamin D receptor)
